Organism: Homo sapiens
Source: Gene Ontology annotations
Aspect: biological process
Evidence codes: IEA electronic annotation

Genes annotated directly (1):
- FADS2 (fatty acid desaturase 2): involved in, IEA

Further genes annotated to more specific terms (1):
CAMP

GO term: arachidonate metabolite production involved in inflammatory response
The synthesis or release of products of arachidonic acid metabolism following a stimulus as part of an inflammatory response, resulting in an increase in their intracellular or extracellular levels.
Identifier: GO:0002538
Synonyms: arachidonic acid metabolite production involved in inflammatory response; production of arachidonic acid metabolites involved in inflammatory response
Parent terms: is a production of molecular mediator involved in inflammatory response
Child terms with annotated genes: prostaglandin production involved in inflammatory response (1)
